# pyruvate decarboxylation to acetyl-CoA

Organism: Caenorhabditis elegans
Source: Gene Ontology annotations
Aspect: biological process
Evidence codes: IBA biological aspect of ancestor; IEA electronic annotation

The chemical reactions and pathways resulting in the formation of acetyl-CoA from pyruvate.  In most organisms, this pathway links glycolysis to the TCA cycle, by a series of three reactions carried out by a multisubunit complex called the 'pyruvate dehydrogenase complex', even though pyruvate dehydrogenase activity describes only one of those reactions. The combination of the three reactions can be summarized as: pyruvate + coenzyme A + NAD+ -> acetyl-CoA + CO2 + NADH.

Genes annotated directly: involved in, IEA; IBA (4):
- pdhb-1 (Pyruvate dehydrogenase E1 component subunit beta, mitochondrial)
- dlat-1 (Dihydrolipoyllysine-residue acetyltransferase component of pyruvate dehydrogenase complex, mitochondrial)
- dlat-2 (2-oxoacid dehydrogenase acyltransferase catalytic domain-containing protein)
- pdha-1 (Pyruvate dehydrogenase E1 component subunit alpha;putative pyruvate dehydrogenase E1 component subunit alpha, mitochondrial)

Identifier: GO:0006086
Synonyms: acetyl-CoA anabolism from pyruvate; acetyl-CoA biosynthetic process from pyruvate; acetyl-CoA formation from pyruvate; acetyl-CoA synthesis from pyruvate; oxidative decarboxylation of pyruvate; pyruvate dehydrogenase pathway
Parent terms: is a acetyl-CoA biosynthetic process; is a pyruvate metabolic process; part of aerobic respiration
